# periodontal disease

Organism: Homo sapiens
Source: Rat Genome Database disease ontology annotations
Evidence codes: EXP inferred from experiment; IAGP association of genotype and phenotype; IEP expression pattern; ISO sequence orthology; ISS sequence or structural similarity

A mouth disease that is relating to or affecting the structures surrounding and supporting the teeth.

Genes annotated directly (16):
- BRINP3 (BMP/retinoic acid inducible neural specific 3): IEP PMID:25887438
- CD1D (CD1d molecule): ameliorates, ISO PMID:23586756
- CD40LG (CD40 ligand): ISO PMID:20618701
- CD80 (CD80 molecule): ISO PMID:10657664
- CTSC (cathepsin C): EXP from CTD PMID:10662807
- DSPP (dentin sialophosphoprotein): ISS from MouseDO
- IL15 (interleukin 15): ISO PMID:20618701
- IL16 (interleukin 16): ISO PMID:20618701
- IL17A (interleukin 17A): ISO PMID:21826658
- IL19 (interleukin 19): ISO PMID:20618701
- IL21 (interleukin 21): ISO PMID:20618701
- IL24 (interleukin 24): ISO PMID:20618701
- IL6 (interleukin 6): IAGP PMID:19017034 | severity, IAGP PMID:17286759
- IL7 (interleukin 7): ISO PMID:20618701
- PON1 (paraoxonase 1): EXP from CTD PMID:19003935
- REN (renin): treatment, ISO PMID:31333451

Further genes annotated to more specific terms (199):
FBN1, MME, CHEK2, DEAF1, PPFIA3, PUF60, PECAM1, GC, PDCD1, KCNH1, TBK1, TBC1D2B, PLOD3, CCL2, TP53, AGTR2, MT-TA, ITGAV, GNRH1, MPV17, PPIA, ACP5, RERE, GLI3, MAS1,
FLNA, AGTR1, COL11A1, EXT2, COL5A1, KCNK1, ESR1, MIR143, COL9A3, IL1B, IL2, ADNP, CCR1, DOK7, GSTM1, IL1R2, MMP13, ARSL, MMACHC, ATP6V1B2, EEF2, NF1, CXCL12, LBP, ETFDH,
CRP, KCNN3, IL1RN, YWHAZ, CCR2, TCF4, RUNX1, CXCL2, GFAP, VDR, VCAM1, GGT1, AGER, MC4R, IL1A, ADRB1, AUTS2, ATM, CCL7, ZNF862, ALPL, TNFRSF11A, POSTN, FPR1, ELANE,
C1S, CLDN1, HMGB1, LTC4S, NONO, APC, STAT3, OSCAR, TBX21, POLE, RFXANK, IFNGR1, TINF2, MYH11, REST, CDH1, TNFRSF8, CYP1A1, PDGFB, COASY, IL10, COL1A1, FGF2, ANTXR2, DAB2IP,
VEGFA, C1R, TLR3, CX3CL1, NTRK1, CTSK, CD274, ROR2, APP, MARS1, TLR2, ZAP70, SHOC2, CD14, STAT1, CHMP2B, MT-ND4, JAK1, SCAF1, MAN1B1, MMP9, ACE2, FERMT1, KMT2A, RIPK3,
ABCA5, GALNT13, RAC2, DYNC2I1, WAC, SCN11A, VTN, COL9A1, TNFSF11, KCNK4, ASH1L, CXCR2, CXCL1, SMAD3, VIP, TMEM126B, SOS1, FGF7, ITGB2, ATP13A2, MED13, PRKG1, MYLK, NSD1, IL33,
CXCR4, PHEX, MET, COL2A1, CIITA, DMD, NADK2, MMP1, PIGO, ZNF469, CDKN2A, DSC1, NAMPT, PARP1, TNFRSF11B, TLR9, BRCA2, SLC2A10, LTBP4, DES, DSG1, PPP1CB, TREM1, MRPL3, SIAE,
MMP2, GSTT1, MT-TV, ABCC9, NES, TNF, MIR155, CNOT1, PMS2, CBL, PTPN11, IL33R, TLR4, MKS1, TGFBR2, ERF, FMOD, SYN1, PPARG, KDM5C, MMP3, PEPD, CCR3, PPARA

Identifier: DOID:3388
Synonyms: disease of supporting structures of teeth; parodontoses; parodontosis; periodontal diseases; periodontium disorder; pyorrhea alveolaris
Parent terms: is a mouth disease
Child terms with annotated genes: Kindler syndrome (1); peri-implant disease (3); gingival disease (90); Papillon-Lefevre disease (1); periodontitis (121); Periodontal Cyst (3); Periapical Diseases (13); Tooth Loss (1); Periodontal Atrophy (24)
